GO term: cell cortex region
Species: Homo sapiens
Database: Gene Ontology annotations
Description: The complete extent of cell cortex that underlies some some region of the plasma membrane.
Identifier: GO:0099738
Synonyms: perimembrane region
Parent terms: is a cell cortex; is a cytoplasmic region
Child terms with annotated genes: apical cortex (8); basal cortex (5); lateral cell cortex (2); presynaptic active zone cytoplasmic component (14); equatorial cell cortex (1)
Aspect: cellular component
Evidence codes: IDA direct assay

Genes annotated directly (3):
- GPSM2 (G protein signaling modulator 2): located in, IDA PMID:22327364
- DCTN1 (dynactin subunit 1): located in, IDA PMID:22327364
- NUMA1 (nuclear mitotic apparatus protein 1): located in, IDA PMID:21816348; IDA PMID:23921553

Further genes annotated to more specific terms (27):
- PKD2 (polycystin 2, transient receptor potential cation channel)
- CTNNB1 (catenin beta 1)
- RIMBP2 (RIMS binding protein 2)
- SAPCD2 (suppressor APC domain containing 2)
- CTBP1 (C-terminal binding protein 1)
- PPFIA3 (PPFI scaffold protein A3)
- ERC2 (ELKS/RAB6-interacting/CAST family member 2)
- PHLDB2 (pleckstrin homology like domain family B member 2)
- SPTBN5 (spectrin beta, non-erythrocytic 5)
- GUCY1B1 (guanylate cyclase 1 soluble subunit beta 1)
- RIMS1 (regulating synaptic membrane exocytosis 1)
- ERC1 (ELKS/RAB6-interacting/CAST family member 1)
- FABP2 (fatty acid binding protein 2)
- CLASP1 (cytoplasmic linker associated protein 1)
- PCLO (piccolo presynaptic cytomatrix protein)
- TCHP (trichoplein keratin filament binding)
- CTNNA2 (catenin alpha 2)
- OSBPL2 (oxysterol binding protein like 2)
- PHLDB1 (pleckstrin homology like domain family B member 1)
- CLASP2 (cytoplasmic linker associated protein 2)
- RIMS3 (regulating synaptic membrane exocytosis 3)
- MYO5B (myosin VB)
- ARHGAP19 (Rho GTPase activating protein 19)
- BSN (bassoon presynaptic cytomatrix protein)
- PRKCZ (protein kinase C zeta)
- INSC (INSC spindle orientation adaptor protein)
- RIMS2 (regulating synaptic membrane exocytosis 2)
